Gene set: ubiquinone biosynthetic process (GO:0006744)
Species: Caenorhabditis elegans
Database: WormEnrichr library GO Biological Process AutoRIF Predicted zscore
Set type: genes predicted for the term from their co-expression with genes already linked to it

Genes (200):
aat-5, ace-2, aco-1, acy-3, adah-1, adk-1, adt-2, alh-12, alh-5, ampd-1, arc-1, arrd-14, asb-2, asg-2, bca-1, C04E12.4, C33D9.3, C34F6.10, C44H9.5, C45G7.13, camt-1, cdh-10, ceh-18, clec-72, col-166,
cpna-1, cps-6, cyp-13A2, daf-5, daf-9, dapk-1, del-9, dlk-1, dnbp-1, dpf-6, dpyd-1, dre-1, drh-2, egl-10, egl-8, F07A11.4, F09B12.3, F21D12.3, F23B12.4, F32B5.6, F32B5.7, F35F10.7, F36A2.3, F40A3.6, F41C3.2,
F45D3.2, F46G10.2, F53B3.6, faxc-2, fbxl-1, fbxl-4, fozi-1, gap-1, gas-1, gei-1, gfm-1, gfrl-1, glt-1, glt-4, gob-1, gon-1, gon-2, got-1.2, gpd-2, gyg-1, haf-4, haf-9, hda-4, hir-1, hlh-11,
hpd-1, idh-2, idhb-1, idhg-2, ifb-2, ifc-1, ilcr-1, immt-1, inx-16, ist-1, itx-1, jph-1, K02F3.2, K03A11.5, kcc-2, kgb-1, kin-1, klp-4, kvs-5, let-756, lfe-2, lgc-50, madf-9, mak-1, mak-2,
maph-1.1, math-26, mboa-3, mdt-15, mef-2, meic-1, mgl-2, mml-1, mop-25.1, mrp-1, mrpl-37, mxl-3, myrf-1, ncr-1, ncs-2, ncx-1, ncx-2, ndnf-1, nep-11, nep-2, nep-22, nfs-1, nhl-1, nhr-120, nhr-45,
nhr-85, nhr-88, nkb-3, nlg-1, nrfl-1, oac-46, pan-1, pcp-3, pde-4, pde-6, pes-7, pfk-1.1, pgp-10, pho-4, pkg-2, ppm-2, prk-1, ptr-14, ptr-8, R07E3.1, rgs-4, rpy-1, rskn-2, saeg-1, scav-1,
sdha-1, sek-1, sir-2.2, slc-25A37, slc-36.2, sma-10, snf-3, spig-11, srap-1, srlf-32, srr-4, T01E8.1, T02B11.4, T12D8.9, T22F7.4, tag-151, tax-6, tmc-1, tom-1, tpa-1, tps-1, tps-2, tric-1B.1, ttr-18, tyr-1,
ucr-2.1, ucr-2.2, unc-103, unc-13, unc-49, unc-82, unc-83, unk-1, vha-15, vha-16, vha-20, xbx-5, xdh-1, Y15E3A.4, Y41D4A.7, Y43E12A.2, Y54F10AM.8, Y70G10A.3, ZC190.4, ZC239.6, ZK121.2, ZK470.2, ZK809.8, zmp-2, ztf-17
